CD8 T cells, Peritoneum
Homo sapiens, singleCellBase

Papers: Single-cell dissection of intratumoral heterogeneity and lineage diversity in metastatic gastric adenocarcinoma
Tissue: Peritoneum

Markers, PMID 33398161 (6):
- CD8A (CD8 subunit alpha)
- CD8B (CD8 subunit beta)
- GZMA (granzyme A)
- GZMB (granzyme B)
- GZMK (granzyme K)
- IFNG (interferon gamma)
